Curated gene-disease associations, DisGeNET
Organism: Homo sapiens

Atypical Teratoid Rhabdoid Tumor: SMARCB1
Atypical Werner syndrome: LMNA
Atypical juvenile parkinsonism: PODXL, SYNJ1, DNAJC6
Audiogram shows sloping configuration: ACTG1
Auditory Inattention: CHRNA7, VSX1
Auditory Neuropathy, Nonsyndromic Recessive: OTOF
Auditory Perceptual Disorders: CHRNA7, VSX1
Auditory neuropathy: DIAPH3
Auditory neuropathy spectrum disorder: DIAPH3
Auriculo-condylar syndrome: GNAI3, PLCB4, EDN1
Auriculocondylar syndrome 1: GNAI3, EDN1, PLCB4
Autistic features: VAMP2
Autoimmune Diseases of the Nervous System: MCAM, EOMES
Autoimmune Lymphoproliferative Syndrome, Type IIA: CASP10
Autoimmune Polyendocrinopathy Syndrome, Type I, Autosomal Dominant: AIRE
Autoimmune Syndrome Type II, Polyglandular: AIRE
Autoimmune hemolytic anemia: SLC14A1
Autoimmune polyendocrinopathy syndrome, type 1: AIRE
Autoimmune state: CTLA4, SH2B3
Autonomic nervous system disorders: ECE1
Autosomal Chromosome Disorders: POT1
Autosomal Dominant Lateral Temporal Lobe Epilepsy: LGI1, RELN, DEPDC5
Autosomal Hemophilia A: F8, F9
Autosomal Recessive Cerebellar Ataxia Type 1: SYNE1
Autosomal Recessive Chronic Granulomatous Disease: CYBA, CYBB, G6PD
Autosomal dominant Charcot-Marie-Tooth disease type 2 due to KIF5A mutation: KIF5A
Autosomal dominant beta2-microglobulinic amyloidosis: B2M
Autosomal dominant hyperinsulinism due to Kir6.2 deficiency: KCNJ11
Autosomal dominant hyperinsulinism due to SUR1 deficiency: ABCC8
Autosomal dominant hypocalcemia: CASR, GNA11
Autosomal dominant hypophosphatemic rickets: FGF23
Autosomal dominant ichthyosis: KRT2
Autosomal dominant intermediate Charcot-Marie-Tooth disease with neuropathic pain: MPZ
Autosomal dominant neovascular inflammatory vitreoretinopathy: CAPN5
Autosomal dominant spondylocostal dysostosis: TBX6
Autosomal dominant vitreoretinochoroidopathy: BEST1
Autosomal recessive cerebellar ataxia with late-onset spasticity: GBA2
Autosomal recessive cerebral atrophy: TMPRSS4
Autosomal recessive facio-digito-genital syndrome: FGD1
Autosomal recessive hypophosphatemic vitamin D refractory rickets: DMP1, ENPP1
